Organism: Homo sapiens
Source: Enrichr library Jensen DISEASES
Set type: genes associated with a disease
Resource: http://diseases.jensenlab.org/

Genes (14):
ACAP2, ANKRD46, C6, CASP1, DARS1, DTYMK, HMG20A, IFT43, KLHL2, MTUS1, PFN3, PRODH, SPI1, TWF2

Set: Cowpox
